# protein complex involved in cell-matrix adhesion

Organism: Bos taurus
Source: Gene Ontology annotations
Aspect: cellular component
Evidence codes: IEA electronic annotation

Any protein complex that is capable of carrying out some part of the process of cell-matrix adhesion.

Genes annotated directly (2):
- PLAU (plasminogen activator, urokinase): part of, IEA
- PLAUR (plasminogen activator, urokinase receptor): part of, IEA

Further genes annotated to more specific terms (5):
COL27A1 EMILIN1 EMILIN2 MMRN1 TNR

Identifier: GO:0098637
Parent terms: is a protein complex involved in cell adhesion
Child terms with annotated genes: collagen type XVII trimer (1); tenascin complex (1); EMILIN complex (2); multimerin complex (1)
